Relations of Homo sapiens PTGR2 in MSigDB transcription factor motif sets, through Pathway Commons

PTGR2 has its expression controlled by NRF1.